GO term: inositol-2,4,5,6-tetrakisphosphate 5-phosphatase activity
Species: Candidozyma auris
Database: Gene Ontology annotations
Description: Catalysis of the reaction: 1D-myo-inositol 2,4,5,6-tetrakisphosphate + H2O = 1D-myo-inositol 2,4,6-trisphosphate + phosphate.
Identifier: GO:1990650
Parent terms: is a inositol tetrakisphosphate phosphatase activity
Aspect: molecular function
Evidence codes: IEA electronic annotation

Genes annotated directly (1):
- B9J08_004734: enables, IEA
